Set: PU1 27457419 Chip-Seq LIVER Mouse
Species: Mus musculus
Database: Enrichr library ChEA 2022
Study: PMID:27457419
Set type: target genes near binding peaks of a transcription factor in ChIP experiments
Resource: https://maayanlab.cloud/chea3/

Genes (1510):
Aamp, Abca12, Abcb11, Abcb6, Abhd12, Abi1, Abi2, Abl1, Abl2, Abo, Abtb2, Acadl, Acbd3, Acbd5, Acbd6, Accsl, Acmsd, Acp6, Acss2, Actr1b, Actr3, Acvr1, Acvr1c, Acvr2a, Ada,
Adam23, Adamts4, Adcy10, Adhfe1, Adipor1, Adora1, Adra1d, Adra2b, Adrm1, Aff3, Agap1, Agbl2, Agfg1, Agps, Agxt, Ahctf1, Ahcy, Aif1l, Aim2, Akt3, Aldh9a1, Alkbh3, Alpi, Als2, Alx4,
Ambra1, Anapc1, Angel2, Angptl1, Angptl2, Ankar, Ankmy1, Ankrd23, Ankrd39, Ankrd44, Ankrd45, Ankzf1, Ano7, Aox1, Ap1s3, Apbb1ip, Apcs, Apip, Aplnr, Apoa2, Apobec4, Aqr, Arfgef1, Arhgap1, Arhgap11a,
Arhgap15, Arhgap21, Arhgap30, Arhgap40, Arhgef4, Arid5a, Arl4c, Arl5a, Arl6ip6, Arl8a, Armc3, Armc9, Arpc2, Arpc5, Arpc5l, Asb1, Asb17, Asb18, Asnsd1, Aspm, Astn1, Asxl1, Atf2, Atf3, Atf6,
Atg16l1, Atg4b, Atg9a, Atic, Atp1a2, Atp1a4, Atp1b1, Atp2b4, Atp6v1g3, Atp6v1h, Atp8b4, Atp9a, Atrn, Avp, Avpr1b, B3galnt1, B3galt1, B3galt2, B3gat2, B3gnt7, B4galt1, B4galt3, B4galt5, Bag2, Banf2,
Bard1, Barhl1, Batf3, Baz2b, Bbox1, Bcas1, Bcl2, Bcl2l11, Bcs1l, Bdnf, Bend6, Bend7, Bhlhe23, Bivm, Blcap, Blvra, Blzf1, Bmf, Bmp2, Bmp7, Bmpr2, Bok, Boll, Bpi, Btg2,
Bzw1, C1ql2, C1ql3, C1qtnf4, Cab39, Cacna1b, Cacna1e, Cacna1s, Cacnb2, Cacnb4, Cacybp, Cadm3, Calcrl, Camk1d, Camk1g, Camsap1, Capn10, Capn2, Capn3, Capn8, Caprin1, Carf, Casp8, Casq1, Cass4,
Cbfa2t2, Cbln4, Ccdc121, Ccdc141, Ccdc150, Ccdc3, Ccdc34, Ccdc93, Ccl20, Ccnt2, Ccnyl1, Cd101, Cd2, Cd244a, Cd247, Cd28, Cd302, Cd34, Cd44, Cd46, Cd48, Cd55, Cd82, Cd84, Cd93,
Cdan1, Cdc123, Cdc42bpa, Cdc73, Cdca7, Cdh19, Cdh20, Cdh22, Cdh26, Cdh7, Cdk15, Cdk18, Cdk5r2, Cdnf, Cds2, Cel, Celf2, Cenpf, Cenpl, Cep152, Cep170, Cep350, Cfc1, Cfh, Cfhr1,
Cflar, Chac1, Chchd5, Chd6, Chi3l1, Chit1, Chml, Chmp4b, Chpf, Chrm4, Chrna1, Chrnd, Chrng, Chst10, Chst14, Ckap2l, Clasp1, Clic3, Clk1, Clrn1, Cnga3, Cnih3, Cnih4, Cnnm3, Cnnm4,
Cnot12, Cnst, Cntn2, Cobll1, Col19a1, Col24a1, Col3a1, Col4a3, Col4a4, Col5a1, Col5a2, Col9a1, Commd3, Commd9, Copa, Cops2, Cops5, Cops7b, Cops8, Coq10b, Coq4, Cox4i2, Cox5b, Cpa6, Cps1,
Cpxm1, Cr1l, Crb1, Crb2, Creb1, Creb3l1, Creg1, Creg2, Crispld1, Cry2, Cryba2, Cryga, Crygb, Crygc, Crygd, Csnk2a1, Cspp1, Csrnp3, Csrp1, Cst3, Ctdsp1, Ctla4, Ctnnbl1, Ctnnd1, Ctse,
Ctsz, Cul3, Cwc22, Cxcr1, Cxcr2, Cxcr4, Cyb5r1, Cybrd1, Cyp20a1, Cyp27a1, Cytip, D2hgdh, Dab2ip, Dapl1, Dars2, Dbh, Dbi, Dcaf6, Dcaf8, Dclre1c, Ddr2, Ddx18, Ddx20, Ddx31, Ddx59,
Dedd, Cr2, Degs1, Dennd1a, Dennd1b, Depdc7, Des, Dgkd, Dgkz, Dhrs3, Dhrs9, Dhx9, Dido1, Dis3l2, Dlgap4, Dll4, Crp, Dnajb2, Dnajc1, Dner, Dnm1, Dnm3, Dnpep, Dock10, Dok5,
Dpm2, Dpp10, Dpp4, Dpt, Drc8, Dsel, Dst, Dstn, Dstyk, Dtd1, Dtl, Dtwd1, Dtymk, Dusp10, Dusp12, Dusp23, Dync1i2, Dynlrb1, Dyrk3, Dytn, Ecel1, Echdc3, Edem3, Edn3, Eef1a2,
Eeig1, Efhc1, Efhd1, Egfl7, Ehd4, Ehf, Lbp, Ehmt1, Eif2ak4, Eif2d, Eif2s2, Eif3m, Eif4e2, Eif5b, Elf3, Elf5, Elk4, Elovl6, En1, Enah, Endog, Enkur, Epc2, Epha4, Ephx1,
Eps8l3, Erbb4, Ercc5, Ermn, Esf1, Espnl, Esrrg, Etnk2, Evx2, Exo1, Eya1, Eya2, Eya3, F11r, F13b, F3, F5, Fam107b, Fam117b, Fam124b, Fam135a, Fam163a, Fam163b, Fam168b, Fam171a1,
Fam171b, Fam174a, Fam178b, Fam20b, Fam72a, Fam78a, Fam78b, Fap, Farp2, Farsb, Fastkd2, Fbn1, Fbxo28, Fbxo36, Fbxw2, Fbxw5, Fbxw7, Fcamr, Fcer1a, Fcer1g, Fcgr2b, Fcrl6, Fcrla, Fcrlb, Fermt1,
Fev, Fgf7, Fhl2, Fibcd1, Fibin, Fign, Flrt3, Fmn1, Fmn2, Fmnl2, Fmo1, Fmo2, Fmo3, Fmo4, Fmod, Fn1, Fnbp1, Fnbp4, Fnip2, Foxa2, Frmd4a, Frzb, Fsip1, Fubp3, Fzd1,
Fzd5, Fzd7, G0s2, G6pc2, Gabbr2, Gad1, Gad2, Gal3st2, Galnt13, Galnt3, Galnt5, Gapvd1, Garnl3, Gata3, Gatm, Gbx2, Gca, Gcg, Gdap1, Gdap2, Rgs16, Gfi1b, Gfra4, Ggt7, Ggta1,
Ghrh, Gigyf2, Gin1, Gins1, Gjd2, Glb1l, Gli2, Glrx2, Gls, Glul, Gmppa, Gnas, Golga1, Golt1a, Gorab, Gorasp2, Gpa33, Gpat2, Gpatch2, Gpbar1, Gpc1, Gpd2, Gpr107, Gpr155, Gpr158,
Gpr161, Gpr176, Gpr21, Gpr25, Gpr35, Gpr37l1, Gpr39, Gpr45, Gpr52, Gpr55, Grem2, Gsn, Gsta3, Gstcd, Gtf2b, Gtf3c3, Gtf3c4, Gtf3c5, Gtsf1l, Gulp1, Hao1, Hck, Ppox, Hdac4, Hdlbp,
Hdc, Hecw2, Hes6, Hey1, Hhat, Hibch, Hipk3, Hjurp, Hlx, Hmcn1, Hnrnpa3, Hnrnpu, Hrnr, Hs6st1, Hsd11b1, Hsd17b7, Hsfy2, Hspd1, Hspe1, Htr2b, Ica1l, Icos, Id1, Idh1, Ier5,
Ier5l, Ifi209, Ift54, Ift70b, Ift80, Igfbp2, Igfbp5, Igsf3, Igsf8, Igsf9, Ihh, Ikbke, Ikzf2, Il10, Il12a, Il15ra, Il17a, Il17f, Il18r1, Il18rap, Il19, Il1a, Il1b, Il1f10, Il1r1,
Il1r2, Il1rl1, Il1rl2, Il2, Il20, Il24, Il2ra, Ildr2, Ilkap, Imp4, Ing5, Inha, Inhbb, Ino80, Ino80d, Inpp1, Inpp4a, Inpp5d, Inpp5e, Insig2, Insm1, Ints7, Ipo9, Irf6, Irs1,
Ism1, Itch, Itga4, Itga6, Itga8, Itgav, Itgb6, Itih2, Itih5, Itln1, Itm2c, Itpka, Itpkb, Ivns1abp, Jag1, Jmjd7, Jph1, Kcna4, Kcnb1, Kcnb2, Kcne4, Kcng1, Kcnh1, Kcnh7, Kcnip3,
Kcnj10, Kcnj13, Kcnj3, Kcnk2, Kcnq2, Kcnq5, Kcns1, Kcnt1, Kcnt2, Kctd18, Kctd3, Kdm5b, Kdsr, Khdrbs2, Kif14, Kif18a, Kif1a, Kif21b, Kif26b, Kif3b, Kif5c, Kifap3, Kin, Kiss1, Klf7,
Klhdc8a, Klhdc9, Klhl12, Klhl20, Klhl30, Kmo, Kpna4, Kynu, Lactb2, Lad1, Lamb3, Lamc1, Lamc2, Lamc3, Lancl1, Lax1, Lbr, Lct, Ldlrad3, Lefty1, Lefty2, Lemd1, Lgr6, Lgsn, Lhx2,
Lhx4, Lhx6, Lhx9, Lime1, Lin7c, Lin9, Lipt1, Lman2l, Lmbrd1, Lmo2, Lmod1, Lmx1a, Lmx1b, Lonrf2, Lpgat1, Lrp4, Lrrc26, Lrrc52, Lrrc55, Lrrc57, Lrrfip1, Lrrn2, Lrsam1, Ly75, Ly9,
Ly96, Lyg1, Lyg2, Lypd1, Lypd6, Lypd6b, Lypla1, Lyplal1, Madd, Mael, Mall, Map4k4, Mapkap1, Mapkapk2, Mapkbp1, Mapre1, Marco, Mark1, Mars2, Mastl, Lpcat4, Mcm10, Mcm3, Mcm6, Mdh1b,
Mdm4, Mecom, Med27, Mef2d, Mettl13, Mettl14, Mettl8, Mff, Mfn1, Mfsd1, Mfsd6, Mga, Mgat4a, Mgat5, Mgst2, Mgst3, Mitd1, Mixl1, Mllt10, Mlph, Mmadhc, Mogat1, Morn5, Mpp4, Mpped2,
Mpz, Mpzl1, Mr1, Mrc1, Mreg, Mrpl15, Mrpl30, Mrpl44, Mrps14, Mrps5, Mrps9, Msc, Msrb2, Mstn, Mtch2, Mtx2, Mybl1, Mybpc3, Mybph, Myl1, Myo1b, Nmi, Myo3a, Myo3b, Myoc,
Myog, Myt1, Nab1, Nacc2, Naif1, Nav1, Nbeal1, Ncaph, Ncf2, Nck2, Nckap1, Nckap5, Ncoa2, Ncoa3, Ncoa5, Ncs1, Ncstn, Ndrg3, Ndufa10, Ndufa8, Ndufb3, Ndufs1, Nebl, Nek2, Nek6,
Nek7, Nenf, Neu2, Neu4, Neurl3, Nfasc, Nfatc2, Nfe2l2, Ngef, Ngf, Nhej1, Nhlh1, Nif3l1, Nit1, Nkain3, Nkx2-4, Nme7, Nmnat2, Nms, Nmt2, Nmur1, Nop58, Nos1ap, Nostrin, Notch1,
Notch2, Noxa1, Npas2, Npbwr1, Nphs2, Npl, Nppc, Nr1i3, Nr4a2, Nr4a3, Nr5a1, Nr5a2, Nr6a1, Nrarp, Nrp2, Nsfl1c, Nsl1, Nsun6, Ntng1, Ntng2, Nuak2, Nucks1, Nudt5, Nuf2, Nup160,
Nup214, Nup35, Nvl, Nxph2, Nxt1, Obsl1, Odf2, Ogfrl1, Olfm1, Olfml2a, Olfml2b, Oprk1, Optc, Optn, Ormdl1, Osgepl1, Otos, Otud1, Ovol2, P2rx3, P2ry12, Palmd, Pam, Pamr1, Pag1,
Pappa2, Paqr8, Pard3b, Pard6b, Parp1, Pask, Pax3, Pax6, Pax8, Pbx1, Pbx3, Pck1, Pcmtd1, Pcp4l1, Pcsk2, Pdc, Pdcd1, Pdcl, Pdcl3, Pde1a, Pde4dip, Pde5a, Pde6d, Pdhx, Pdk1,
Pdrg1, Pdss1, Pecr, Per2, Pex19, Pfdn4, Pfkfb2, Pfkfb3, Pgap1, Phactr3, Phf19, Phf21a, Phf3, Phlda3, Phlpp1, Phyh, Pi15, Pid1, Pigc, Pigm, Pign, Pigr, Pik3c2b, Pikfyve, Pip4k2a,
Pkhd1, Pkig, Pkp1, Pkp4, Pla2g4a, Pla2g4b, Pla2g4f, Pla2r1, Plcb4, Plcd4, Plcg1, Plch1, Plcl1, Pld5, Plekha6, Plekhb2, Plekhm3, Plxdc2, Plxna2, Pm20d1, Pmepa1, Pms1, Pnkd, Pnpla7, Pogk,
Pomt1, Pou2f1, Pou3f3, Ppfia4, Ppil3, Ppip5k2, Ppp1r12b, Ppp1r15b, Ppp1r16b, Ppp1r1c, Ppp1r7, Ppp2r5a, Prdm12, Prdm14, Prdx6, Prelp, Prex1, Prex2, Prg4, Prim2, Prkag3, Prkci, Prkcq, Prlh, Prox1,
Prpf18, Prr5l, Prrx1, Prrx2, Psd4, Psen2, Psmb2, Psmb7, Psmc3, Psmd1, Psmd5, Ptafr, Ptbp2, Pter, Ptf1a, Ptges, Ptges2, Ptgis, Ptgs1, Ptgs2, Pth2r, Ptma, Ptp4a1, Ptpn1, Ptpn14,
Ptpn18, Ptpn4, Ptpn7, Ptpra, Ptprc, Ptprf, Ptprj, Ptprn, Ptprt, Tns1, Pycr2, Pygb, Qrfp, Qser1, Qsox1, Qsox2, R3hdm1, Rab14, Rab17, Rab22a, Rab23, Rab33b, Rab3gap1, Rab3gap2, Rabgap1l,
Rabif, Rag2, Ralb, Ralgapb, Ralgds, Ralgps1, Ralgps2, Raly, Ramp1, Rap1gds1, Rapgef1, Rapgef4, Raph1, Rapsn, Rasal2, Rasgrp1, Rassf2, Rassf5, Raver2, Rb1cc1, Rbbp5, Rbl1, Rbm12, Rbm17, Rbm18,
Rbm38, Rbm43, Rbm44, Rbms1, Rc3h1, Rcn1, Rcor3, Rcsd1, Rd3, Rdh10, Resp18, Rev1, Rftn2, Rfx8, Rgl1, Rgs1, Rgs13, Rgs18, Rgs2, Rgs20, Rgs4, Rgs5, Rgs7, Rgs8, Rhbdd1,
Rhbg, Rims1, Rims4, Rin2, Rnasel, Rnd3, Rnf149, Rnf152, Rnf19b, Rnf2, Rnf24, Rnf25, Sag, Rnpep, Rnpepl1, Rp1, Rpe, Rpl31, Rpl37a, Rpl7, Rpp38, Rprd1b, Rprm, Rps6kc1, Rrbp1,
Rrp15, Rrs1, Rspo4, Rsu1, Rufy4, Rwdd3, Rxra, Rxrg, Ryr3, Sall4, Sardh, Satb2, Scand1, Sccpdh, Scg2, Scg5, Scly, Scn1a, Scn9a, Scrn3, Scrt2, Sctr, Scyl3, Sdccag8, Sdhc,
Sec16a, Sec16b, Sec61a2, Secisbp2l, Sel1l2, Sele, Sell, Selp, Sema4c, Sema6d, Sephs1, Serpinb10, Serpinb11, Serpinb12, Serpinb13, Serpinb2, Serpinb5, Serpinb7, Serpinb8, Serpinc1, Serpine2, Sertad4, Sestd1, Setd7, Setx,
Sf3b1, Sfmbt2, Sfrp2, Sft2d2, Sp5, Sgk3, Sgpp2, Sh3bp4, She, Shf, Shisa4, Siglec1, Sirpa, Ski, Skil, Sla2, Slamf1, Slamf6, Slamf7, Slamf8, Slamf9, Slc11a1, Slc12a1, Slc12a5, Slc12a6,
Slc16a14, Slc19a2, Slc19a3, Slc1a2, Slc20a1, Slc22a15, Slc23a2, Slc23a3, Slc24a3, Slc24a5, Slc25a12, Slc25a24, Slc25a25, Slc26a9, Slc27a2, Slc2a10, Slc2a6, Slc2a8, Slc30a1, Slc30a10, Slc30a4, Slc32a1, Slc35c1, Slc35f5, Slc35h1,
Slc38a11, Slc39a10, Slc39a12, Slc39a13, Slc40a1, Slc41a1, Slc43a1, Slc44a1, Slc45a3, Slc4a10, Slc4a11, Slc4a3, Slc67a2, Slc6a17, Slc9a2, Slc9a4, Slco4a1, Slco4c1, Slco5a1, Smap1, Smarcal1, Smg7, Smox, Smyd2, Smyd3,
Snap25, Sned1, Snph, Snrpe, Sntg1, Snx27, Snx30, Soat1, Sox13, Sox17, Sox18, Sp100, Sp110, Sp140, Sp3, Sp9, Spag16, Spata17, Spata3, Spats2l, Spc25, Speg, Spg11, Sphkap, Spp2,
Spred1, Spry1, Src, Srgap2, Srp14, Srp9, Sstr4, St18, St6galnac5, St8sia4, St8sia6, Stam, Stam2, Stard7, Stat1, Stat4, Stau1, Stau2, Steap3, Stk11ip, Stk16, Stk17b, Stk25, Stk36, Stk39,
Stom, Stradb, Strbp, Stx6, Stxbp1, Sulf1, Sulf2, Sumo1, Surf6, Susd4, Suv39h2, Sycp2, Syt13, Syt14, Syt2, Syt6, Tacr3, Tada1, Tagln2, Tanc1, Tank, Tatdn3, Tbc1d8, Tbl1xr1, Tbx19,
Tcea1, Tcp11l1, Tdrd5, Tdrd7, Teddm1a, Tekt2, Terf1, Tfb2m, Tfpi, Tgfb2, Tgfbrap1, Tgif2, Tgm2, Tgm7, Thap4, Thbs1, Thnsl1, Thsd7b, Timm17a, Tiprl, Tlk1, Tlr2, Tlr5, Tm4sf20, Tm9sf4,
Tmbim1, Tmc2, Tmcc2, Tmco1, Tmeff2, Tmem131, Tmem14a, Tmem163, Tmem169, Tmem177, Tmem182, Tmem183a, Tmem185b, Tmem198, Tmem37, Tmem63a, Tmem70, Tmem81, Tmem87b, Tmem9, Tnfrsf11a, Tnfsf18, Tnfsf4, Tnn, Tnni1,
Tnnt2, Tnp1, Tnr, Tomm40l, Top1, Tor1aip1, Tor1aip2, Tor1b, Tor3a, Tox2, Tpp2, Tpr, Tpx2, Traf1, Traf2, Traf3ip3, Traf5, Traf6, Trak2, Tram1, Tram2, Trdmt1, Trim44, Trip12, Trpa1,
Trpc4ap, Trpm7, Trpm8, Tsc1, Tsen15, Tsga10, Tsn, Tspan18, Tstd1, Tstd2, Ttc17, Ttc21b, Ttc39b, Ttf1, Ttll11, Ttll4, Ttll9, Ttn, Tuba4a, Tubgcp4, Twist2, Txndc9, Uap1, Ubac1, Ube2c,
Ube2e3, Ube2f, Ube2t, Ube2v1, Ube2w, Ubxn4, Uchl5, Uck1, Uck2, Ucma, Ufc1, Ufm1, Uggt1, Ugt1a1, Ugt1a10, Ugt1a5, Ugt1a9, Uhmk1, Unc50, Unc80, Upf2, Upp2, Urm1, Usf1, Ush2a,
Usp13, Usp20, Usp37, Usp40, Usp6nl, Usp8, Uxs1, Vamp4, Vangl2, Vash2, Vav2, Vcpip1, Vil1, Vma22, Vps4b, Vsig8, Vstm2l, Vwc2l, Wdfy1, Wdr12, Wdr26, Wdr5, Wdr64, Wdr75, Wdsub1,
Wipf1, Wnt10a, Wnt4, Wnt6, Wt1, Xcl1, Xkr4, Xkr9, Xpr1, Xrcc5, Yme1l1, Yod1, Ywhab, Zap70, Zbed6, Zbtb34, Zbtb37, Zbtb41, Zbtb43, Zbtb46, Zc3h11a, Zc3h15, Zc3h6, Zc3h8, Zcchc2,
Zdbf2, Zeb2, Zer1, Zfand2b, Zfp64, Zhx3, Zmat3, Zmynd8, Zranb3, Zswim2
